# platelet aggregation (GO:0070527)

Organism: Homo sapiens
Source: miEAA, GO Annotations indirect mature

microRNAs (754):
hsa-let-7a-2-3p, hsa-let-7a-5p, hsa-let-7b-5p, hsa-let-7c-5p, hsa-let-7d-5p, hsa-let-7e-5p, hsa-let-7f-5p, hsa-let-7g-3p, hsa-let-7g-5p, hsa-let-7i-3p, hsa-let-7i-5p, hsa-miR-1-3p, hsa-miR-100-5p, hsa-miR-101-3p, hsa-miR-105-5p, hsa-miR-106a-5p, hsa-miR-106b-3p, hsa-miR-106b-5p, hsa-miR-10a-5p, hsa-miR-10b-5p, hsa-miR-1180-3p, hsa-miR-1184, hsa-miR-1193, hsa-miR-1200, hsa-miR-1202,
hsa-miR-1207-3p, hsa-miR-122-5p, hsa-miR-1226-3p, hsa-miR-1227-3p, hsa-miR-1228-3p, hsa-miR-1229-5p, hsa-miR-1233-5p, hsa-miR-124-3p, hsa-miR-1249-5p, hsa-miR-1250-3p, hsa-miR-1252-3p, hsa-miR-1252-5p, hsa-miR-125a-3p, hsa-miR-125a-5p, hsa-miR-125b-5p, hsa-miR-126-3p, hsa-miR-1268a, hsa-miR-1268b, hsa-miR-127-3p, hsa-miR-127-5p, hsa-miR-1273h-5p, hsa-miR-1275, hsa-miR-1277-5p, hsa-miR-1279, hsa-miR-128-3p,
hsa-miR-1288-5p, hsa-miR-129-5p, hsa-miR-1292-3p, hsa-miR-1294, hsa-miR-1295a, hsa-miR-1296-5p, hsa-miR-1299, hsa-miR-1303, hsa-miR-1304-5p, hsa-miR-1305, hsa-miR-1306-5p, hsa-miR-1307-3p, hsa-miR-130a-3p, hsa-miR-130b-3p, hsa-miR-130b-5p, hsa-miR-1321, hsa-miR-133a-5p, hsa-miR-136-5p, hsa-miR-139-3p, hsa-miR-140-3p, hsa-miR-140-5p, hsa-miR-142-3p, hsa-miR-143-3p, hsa-miR-143-5p, hsa-miR-144-3p,
hsa-miR-145-5p, hsa-miR-146b-5p, hsa-miR-1470, hsa-miR-148b-3p, hsa-miR-149-3p, hsa-miR-149-5p, hsa-miR-150-5p, hsa-miR-152-5p, hsa-miR-153-5p, hsa-miR-154-5p, hsa-miR-155-5p, hsa-miR-15a-5p, hsa-miR-15b-3p, hsa-miR-15b-5p, hsa-miR-16-5p, hsa-miR-17-3p, hsa-miR-17-5p, hsa-miR-181a-5p, hsa-miR-182-3p, hsa-miR-1827, hsa-miR-183-3p, hsa-miR-186-3p, hsa-miR-186-5p, hsa-miR-188-3p, hsa-miR-188-5p,
hsa-miR-18a-3p, hsa-miR-18a-5p, hsa-miR-18b-3p, hsa-miR-18b-5p, hsa-miR-1909-3p, hsa-miR-190a-3p, hsa-miR-191-3p, hsa-miR-1910-3p, hsa-miR-1914-3p, hsa-miR-1915-3p, hsa-miR-192-3p, hsa-miR-192-5p, hsa-miR-193a-3p, hsa-miR-193b-3p, hsa-miR-193b-5p, hsa-miR-195-5p, hsa-miR-196a-5p, hsa-miR-196b-5p, hsa-miR-197-3p, hsa-miR-197-5p, hsa-miR-1976, hsa-miR-199a-3p, hsa-miR-199b-3p, hsa-miR-19a-3p, hsa-miR-19b-3p,
hsa-miR-200a-3p, hsa-miR-200c-3p, hsa-miR-203a-3p, hsa-miR-203b-3p, hsa-miR-204-5p, hsa-miR-205-5p, hsa-miR-20a-5p, hsa-miR-20b-5p, hsa-miR-2117, hsa-miR-212-5p, hsa-miR-215-5p, hsa-miR-216a-3p, hsa-miR-216a-5p, hsa-miR-218-5p, hsa-miR-219b-3p, hsa-miR-219b-5p, hsa-miR-22-3p, hsa-miR-221-3p, hsa-miR-222-3p, hsa-miR-223-3p, hsa-miR-2276-3p, hsa-miR-23a-3p, hsa-miR-23b-3p, hsa-miR-24-3p, hsa-miR-2467-3p,
hsa-miR-2467-5p, hsa-miR-25-3p, hsa-miR-25-5p, hsa-miR-2681-5p, hsa-miR-26a-5p, hsa-miR-26b-5p, hsa-miR-27a-3p, hsa-miR-298, hsa-miR-29a-3p, hsa-miR-29b-3p, hsa-miR-29c-3p, hsa-miR-302a-3p, hsa-miR-302b-3p, hsa-miR-302c-3p, hsa-miR-302d-3p, hsa-miR-302e, hsa-miR-302f, hsa-miR-3065-3p, hsa-miR-30a-5p, hsa-miR-30b-3p, hsa-miR-30c-1-3p, hsa-miR-30c-2-3p, hsa-miR-30c-5p, hsa-miR-31-3p, hsa-miR-31-5p,
hsa-miR-3115, hsa-miR-3121-3p, hsa-miR-3122, hsa-miR-3123, hsa-miR-3124-3p, hsa-miR-3127-3p, hsa-miR-3129-5p, hsa-miR-3132, hsa-miR-3136-3p, hsa-miR-3145-5p, hsa-miR-3148, hsa-miR-3151-3p, hsa-miR-3153, hsa-miR-3154, hsa-miR-3155a, hsa-miR-3155b, hsa-miR-3161, hsa-miR-3163, hsa-miR-3170, hsa-miR-3175, hsa-miR-3176, hsa-miR-3179, hsa-miR-3180-5p, hsa-miR-3187-3p, hsa-miR-3188,
hsa-miR-3190-5p, hsa-miR-3192-3p, hsa-miR-3194-5p, hsa-miR-3197, hsa-miR-3199, hsa-miR-3200-3p, hsa-miR-3202, hsa-miR-320a-3p, hsa-miR-320b, hsa-miR-323a-5p, hsa-miR-324-3p, hsa-miR-324-5p, hsa-miR-326, hsa-miR-329-3p, hsa-miR-329-5p, hsa-miR-331-3p, hsa-miR-335-3p, hsa-miR-335-5p, hsa-miR-337-5p, hsa-miR-338-3p, hsa-miR-33a-5p, hsa-miR-33b-5p, hsa-miR-340-3p, hsa-miR-342-3p, hsa-miR-342-5p,
hsa-miR-34a-5p, hsa-miR-34c-5p, hsa-miR-3529-3p, hsa-miR-361-5p, hsa-miR-3611, hsa-miR-3612, hsa-miR-3613-3p, hsa-miR-362-3p, hsa-miR-3622b-5p, hsa-miR-363-5p, hsa-miR-3650, hsa-miR-3652, hsa-miR-3658, hsa-miR-365a-5p, hsa-miR-365b-5p, hsa-miR-3662, hsa-miR-3663-5p, hsa-miR-3664-3p, hsa-miR-3665, hsa-miR-3667-3p, hsa-miR-3672, hsa-miR-3680-3p, hsa-miR-3681-3p, hsa-miR-3682-5p, hsa-miR-3689a-3p,
hsa-miR-3689a-5p, hsa-miR-3689b-3p, hsa-miR-3689b-5p, hsa-miR-3689c, hsa-miR-3689e, hsa-miR-3689f, hsa-miR-3692-3p, hsa-miR-370-5p, hsa-miR-371a-5p, hsa-miR-371b-5p, hsa-miR-372-3p, hsa-miR-372-5p, hsa-miR-373-3p, hsa-miR-373-5p, hsa-miR-376a-3p, hsa-miR-376b-3p, hsa-miR-377-5p, hsa-miR-378a-3p, hsa-miR-378a-5p, hsa-miR-382-3p, hsa-miR-383-3p, hsa-miR-3907, hsa-miR-3912-3p, hsa-miR-3913-5p, hsa-miR-3923,
hsa-miR-3925-5p, hsa-miR-3929, hsa-miR-3936, hsa-miR-3941, hsa-miR-3972, hsa-miR-3973, hsa-miR-3975, hsa-miR-3978, hsa-miR-409-3p, hsa-miR-410-3p, hsa-miR-412-3p, hsa-miR-423-5p, hsa-miR-425-3p, hsa-miR-4257, hsa-miR-4260, hsa-miR-4267, hsa-miR-4269, hsa-miR-4270, hsa-miR-4271, hsa-miR-4274, hsa-miR-4275, hsa-miR-4277, hsa-miR-4280, hsa-miR-4282, hsa-miR-4284,
hsa-miR-4287, hsa-miR-4289, hsa-miR-4293, hsa-miR-4299, hsa-miR-4300, hsa-miR-4310, hsa-miR-4315, hsa-miR-4316, hsa-miR-432-3p, hsa-miR-432-5p, hsa-miR-4324, hsa-miR-4328, hsa-miR-4329, hsa-miR-4418, hsa-miR-4424, hsa-miR-4430, hsa-miR-4433a-3p, hsa-miR-4434, hsa-miR-4435, hsa-miR-4441, hsa-miR-4446-3p, hsa-miR-4447, hsa-miR-4452, hsa-miR-4453, hsa-miR-4455,
hsa-miR-4456, hsa-miR-4458, hsa-miR-4464, hsa-miR-4469, hsa-miR-4471, hsa-miR-4472, hsa-miR-4477a, hsa-miR-4478, hsa-miR-4481, hsa-miR-4482-3p, hsa-miR-4485-3p, hsa-miR-4492, hsa-miR-4498, hsa-miR-449a, hsa-miR-449b-5p, hsa-miR-4500, hsa-miR-4505, hsa-miR-450a-1-3p, hsa-miR-450a-2-3p, hsa-miR-450b-5p, hsa-miR-4514, hsa-miR-4516, hsa-miR-4519, hsa-miR-4524a-3p, hsa-miR-4525,
hsa-miR-4536-5p, hsa-miR-4537, hsa-miR-4538, hsa-miR-4540, hsa-miR-455-3p, hsa-miR-455-5p, hsa-miR-4635, hsa-miR-4640-5p, hsa-miR-4642, hsa-miR-4645-5p, hsa-miR-4649-3p, hsa-miR-4651, hsa-miR-4659a-3p, hsa-miR-4659b-3p, hsa-miR-4662a-3p, hsa-miR-4664-5p, hsa-miR-4665-5p, hsa-miR-4667-3p, hsa-miR-4668-5p, hsa-miR-4673, hsa-miR-4679, hsa-miR-4682, hsa-miR-4683, hsa-miR-4685-3p, hsa-miR-4688,
hsa-miR-4692, hsa-miR-4695-5p, hsa-miR-4698, hsa-miR-4699-5p, hsa-miR-4700-3p, hsa-miR-4701-5p, hsa-miR-4708-5p, hsa-miR-4716-5p, hsa-miR-4719, hsa-miR-4722-5p, hsa-miR-4723-5p, hsa-miR-4725-3p, hsa-miR-4726-3p, hsa-miR-4726-5p, hsa-miR-4728-5p, hsa-miR-4731-5p, hsa-miR-4732-3p, hsa-miR-4733-5p, hsa-miR-4735-3p, hsa-miR-4739, hsa-miR-4742-5p, hsa-miR-4745-5p, hsa-miR-4747-5p, hsa-miR-4748, hsa-miR-4753-3p,
hsa-miR-4755-3p, hsa-miR-4756-5p, hsa-miR-4768-3p, hsa-miR-4768-5p, hsa-miR-4770, hsa-miR-4772-3p, hsa-miR-4776-3p, hsa-miR-4780, hsa-miR-4781-3p, hsa-miR-4782-5p, hsa-miR-4786-5p, hsa-miR-4789-3p, hsa-miR-4789-5p, hsa-miR-4793-5p, hsa-miR-4797-5p, hsa-miR-4802-3p, hsa-miR-483-5p, hsa-miR-484, hsa-miR-485-5p, hsa-miR-486-3p, hsa-miR-486-5p, hsa-miR-490-3p, hsa-miR-491-3p, hsa-miR-493-3p, hsa-miR-493-5p,
hsa-miR-5001-5p, hsa-miR-5006-5p, hsa-miR-5008-5p, hsa-miR-501-3p, hsa-miR-5010-5p, hsa-miR-5011-5p, hsa-miR-502-3p, hsa-miR-506-3p, hsa-miR-507, hsa-miR-5089-5p, hsa-miR-509-3-5p, hsa-miR-509-5p, hsa-miR-511-3p, hsa-miR-512-3p, hsa-miR-516b-5p, hsa-miR-517-5p, hsa-miR-518a-3p, hsa-miR-518a-5p, hsa-miR-518b, hsa-miR-518c-3p, hsa-miR-518d-3p, hsa-miR-518d-5p, hsa-miR-518e-3p, hsa-miR-518e-5p, hsa-miR-518f-3p,
hsa-miR-518f-5p, hsa-miR-5194, hsa-miR-5195-3p, hsa-miR-5196-3p, hsa-miR-5196-5p, hsa-miR-519a-5p, hsa-miR-519b-5p, hsa-miR-519c-5p, hsa-miR-519d-3p, hsa-miR-519d-5p, hsa-miR-520a-3p, hsa-miR-520a-5p, hsa-miR-520b-3p, hsa-miR-520c-3p, hsa-miR-520c-5p, hsa-miR-520d-3p, hsa-miR-520e-3p, hsa-miR-520g-3p, hsa-miR-520g-5p, hsa-miR-520h, hsa-miR-522-5p, hsa-miR-523-5p, hsa-miR-524-3p, hsa-miR-525-3p, hsa-miR-525-5p,
hsa-miR-526a-5p, hsa-miR-526b-3p, hsa-miR-527, hsa-miR-532-3p, hsa-miR-539-5p, hsa-miR-542-3p, hsa-miR-544a, hsa-miR-544b, hsa-miR-548a-3p, hsa-miR-548aa, hsa-miR-548ac, hsa-miR-548ae-3p, hsa-miR-548ah-3p, hsa-miR-548aj-3p, hsa-miR-548am-3p, hsa-miR-548ap-3p, hsa-miR-548aq-3p, hsa-miR-548ar-3p, hsa-miR-548at-3p, hsa-miR-548aw, hsa-miR-548ay-3p, hsa-miR-548az-3p, hsa-miR-548bb-3p, hsa-miR-548d-3p, hsa-miR-548e-3p,
hsa-miR-548e-5p, hsa-miR-548f-3p, hsa-miR-548g-3p, hsa-miR-548h-3p, hsa-miR-548j-3p, hsa-miR-548l, hsa-miR-548n, hsa-miR-548q, hsa-miR-548s, hsa-miR-548t-3p, hsa-miR-548v, hsa-miR-548x-3p, hsa-miR-548z, hsa-miR-557, hsa-miR-5572, hsa-miR-5580-3p, hsa-miR-5580-5p, hsa-miR-5582-3p, hsa-miR-5587-5p, hsa-miR-5589-5p, hsa-miR-559, hsa-miR-5591-5p, hsa-miR-561-5p, hsa-miR-5681a, hsa-miR-5693,
hsa-miR-5696, hsa-miR-5698, hsa-miR-570-3p, hsa-miR-5702, hsa-miR-5703, hsa-miR-5706, hsa-miR-5787, hsa-miR-579-3p, hsa-miR-586, hsa-miR-587, hsa-miR-588, hsa-miR-589-3p, hsa-miR-597-3p, hsa-miR-599, hsa-miR-603, hsa-miR-605-5p, hsa-miR-6068, hsa-miR-6073, hsa-miR-608, hsa-miR-6086, hsa-miR-6088, hsa-miR-6089, hsa-miR-609, hsa-miR-6090, hsa-miR-610,
hsa-miR-6128, hsa-miR-6131, hsa-miR-6132, hsa-miR-6134, hsa-miR-615-3p, hsa-miR-616-5p, hsa-miR-619-5p, hsa-miR-621, hsa-miR-623, hsa-miR-625-5p, hsa-miR-626, hsa-miR-628-5p, hsa-miR-630, hsa-miR-635, hsa-miR-637, hsa-miR-644a, hsa-miR-6499-3p, hsa-miR-650, hsa-miR-6502-3p, hsa-miR-6504-3p, hsa-miR-6506-5p, hsa-miR-6507-3p, hsa-miR-6507-5p, hsa-miR-6508-3p, hsa-miR-6508-5p,
hsa-miR-651-3p, hsa-miR-6510-3p, hsa-miR-6511a-5p, hsa-miR-6511b-5p, hsa-miR-6513-5p, hsa-miR-6515-5p, hsa-miR-6516-5p, hsa-miR-652-3p, hsa-miR-656-5p, hsa-miR-658, hsa-miR-661, hsa-miR-663a, hsa-miR-664b-3p, hsa-miR-665, hsa-miR-671-5p, hsa-miR-6715b-5p, hsa-miR-6722-3p, hsa-miR-6726-5p, hsa-miR-6733-5p, hsa-miR-6737-5p, hsa-miR-6738-3p, hsa-miR-6738-5p, hsa-miR-6739-5p, hsa-miR-6743-5p, hsa-miR-6745,
hsa-miR-6746-5p, hsa-miR-6747-5p, hsa-miR-6748-5p, hsa-miR-6750-5p, hsa-miR-6751-5p, hsa-miR-6752-5p, hsa-miR-6754-5p, hsa-miR-6755-5p, hsa-miR-6756-3p, hsa-miR-6756-5p, hsa-miR-6757-5p, hsa-miR-6761-5p, hsa-miR-6764-5p, hsa-miR-6765-5p, hsa-miR-6766-5p, hsa-miR-6769a-3p, hsa-miR-6770-5p, hsa-miR-6771-5p, hsa-miR-6772-5p, hsa-miR-6774-5p, hsa-miR-6776-5p, hsa-miR-6778-5p, hsa-miR-6779-5p, hsa-miR-6780a-3p, hsa-miR-6780a-5p,
hsa-miR-6780b-3p, hsa-miR-6780b-5p, hsa-miR-6782-5p, hsa-miR-6783-5p, hsa-miR-6785-5p, hsa-miR-6786-3p, hsa-miR-6787-3p, hsa-miR-6788-5p, hsa-miR-6797-5p, hsa-miR-6799-5p, hsa-miR-6801-5p, hsa-miR-6803-5p, hsa-miR-6804-5p, hsa-miR-6807-5p, hsa-miR-6808-5p, hsa-miR-6809-3p, hsa-miR-6811-5p, hsa-miR-6812-5p, hsa-miR-6814-5p, hsa-miR-6817-3p, hsa-miR-6818-5p, hsa-miR-6819-3p, hsa-miR-6819-5p, hsa-miR-6821-5p, hsa-miR-6822-5p,
hsa-miR-6827-3p, hsa-miR-6827-5p, hsa-miR-6830-5p, hsa-miR-6832-5p, hsa-miR-6833-3p, hsa-miR-6835-5p, hsa-miR-6836-5p, hsa-miR-6838-3p, hsa-miR-6840-3p, hsa-miR-6842-3p, hsa-miR-6842-5p, hsa-miR-6845-3p, hsa-miR-6847-3p, hsa-miR-6849-3p, hsa-miR-6855-5p, hsa-miR-6864-3p, hsa-miR-6864-5p, hsa-miR-6866-3p, hsa-miR-6867-3p, hsa-miR-6867-5p, hsa-miR-6870-3p, hsa-miR-6870-5p, hsa-miR-6871-3p, hsa-miR-6871-5p, hsa-miR-6872-3p,
hsa-miR-6873-3p, hsa-miR-6875-3p, hsa-miR-6876-3p, hsa-miR-6877-3p, hsa-miR-6878-5p, hsa-miR-6880-5p, hsa-miR-6881-3p, hsa-miR-6883-5p, hsa-miR-6884-3p, hsa-miR-6884-5p, hsa-miR-6885-3p, hsa-miR-6888-5p, hsa-miR-6890-5p, hsa-miR-6893-5p, hsa-miR-6895-3p, hsa-miR-7-1-3p, hsa-miR-7-2-3p, hsa-miR-7-5p, hsa-miR-708-3p, hsa-miR-7106-5p, hsa-miR-7109-5p, hsa-miR-711, hsa-miR-7110-3p, hsa-miR-7110-5p, hsa-miR-7111-3p,
hsa-miR-7111-5p, hsa-miR-7112-5p, hsa-miR-7113-3p, hsa-miR-7151-3p, hsa-miR-7155-3p, hsa-miR-7157-5p, hsa-miR-7158-3p, hsa-miR-7159-3p, hsa-miR-7160-5p, hsa-miR-744-5p, hsa-miR-7515, hsa-miR-760, hsa-miR-762, hsa-miR-767-5p, hsa-miR-769-3p, hsa-miR-769-5p, hsa-miR-7847-3p, hsa-miR-7851-3p, hsa-miR-7853-5p, hsa-miR-7854-3p, hsa-miR-7977, hsa-miR-7978, hsa-miR-8052, hsa-miR-8055, hsa-miR-8059,
hsa-miR-8063, hsa-miR-8065, hsa-miR-8067, hsa-miR-8070, hsa-miR-8075, hsa-miR-8077, hsa-miR-8080, hsa-miR-8485, hsa-miR-875-3p, hsa-miR-876-3p, hsa-miR-877-3p, hsa-miR-877-5p, hsa-miR-887-5p, hsa-miR-888-3p, hsa-miR-889-5p, hsa-miR-9-5p, hsa-miR-920, hsa-miR-92a-2-5p, hsa-miR-92a-3p, hsa-miR-92b-3p, hsa-miR-93-3p, hsa-miR-93-5p, hsa-miR-935, hsa-miR-937-5p, hsa-miR-940,
hsa-miR-942-5p, hsa-miR-98-5p, hsa-miR-99b-3p, hsa-miR-99b-5p
